microRNA set: Cdc25a
Species: Rattus norvegicus
Database: miEAA, miRTarBase mature

microRNAs (1):
- rno-miR-15b-5p
